Relations of Saccharomyces cerevisiae MCM5 in curated interaction databases, through Pathway Commons

MCM5 interacts with CAP1 (IntAct/BioGRID) [PMID 16429126]; CAP2 (IntAct/BioGRID) [PMID 16429126]; CDC21 (IntAct/BioGRID) [PMID 12480933, 19106085, 19661920, 19896182, 19910535, 22433841 and 12 more]; CDC45 (IntAct/BioGRID) [PMID 8901577, 15755447, 17018296, 19106085, 21179020, 21362622 and 8 more]; CDC6 (IntAct/BioGRID) [PMID 9159120, 10945234, 23603117, 23851460]; CDC7 (BioGRID) [PMID 10508166, 23549044]; CMD1 (IntAct/BioGRID) [PMID 16429126]; DBF4 (BioGRID) [PMID 19692334]; DEF1 (BioGRID) [PMID 25172955]; ENO2 (BioGRID) [PMID 25172955]; HAP2 (IntAct) [PMID 21179020]; IMD3 (IntAct) [PMID 16429126]; IMD4 (IntAct) [PMID 16429126]; MCM10 (IntAct/BioGRID) [PMID 22433841, 26719337, 28510759]; MCM2 (IntAct/BioGRID) [PMID 8756666, 12480933, 16093348, 18660534, 19106085, 19896182 and 11 more]; MCM3 (IntAct/BioGRID) [PMID 8756666, 9315644, 12060653, 12480933, 16093348, 16429126 and 19 more]; MCM6 (IntAct/BioGRID) [PMID 11805826, 12480933, 16429126, 19106085, 19896182, 19910535 and 8 more]; MCM7 (IntAct/BioGRID) [PMID 9315644, 12480933, 16429126, 17895243, 19106085, 19896182 and 8 more]; MLC1 (IntAct/BioGRID) [PMID 16429126]; MRC1 (IntAct/BioGRID) [PMID 21179020, 25870112]; NET1 (IntAct) [PMID 21179020]; ORC1 (IntAct/BioGRID) [PMID 22045335, 23851460]; ORC2 (IntAct/BioGRID) [PMID 23851460, 28191893]; ORC3 (IntAct) [PMID 23851460]; ORC4 (IntAct) [PMID 23851460].
MCM5 interacts with ORC5 (IntAct/BioGRID) [PMID 23603117, 23851460]; ORC6 (IntAct) [PMID 23851460]; PWP1 (IntAct) [PMID 16429126]; RAD53 (IntAct/BioGRID) [PMID 16429126]; SSA1 (IntAct) [PMID 19536198]; SSA2 (IntAct/BioGRID) [PMID 16429126, 19536198, 25172955]; TOP2 (BioGRID) [PMID 19106085].
MCM5 is in a complex with CDC21 (IntAct) [PMID 14681455, 15108800, 15928711]; MCM2 (IntAct) [PMID 14681455, 15108800, 15928711]; MCM3 (IntAct) [PMID 14681455, 15108800, 15928711]; MCM6 (IntAct) [PMID 14681455, 15108800, 15928711]; MCM7 (IntAct) [PMID 14681455, 15108800, 15928711].